PLD3 (Homo sapiens): relations recorded in curated interaction databases

PLD3 interacts with ABHD12 (BioGRID) [PMID 35007762]; ACSL1 (BioGRID) [PMID 35007762]; ADAM15 (BioGRID) [PMID 35007762]; AGPAT1 (BioGRID) [PMID 35007762]; ALG5 (BioGRID) [PMID 35007762]; ANXA7 (IntAct/BioGRID) [PMID 21900206]; ARMC6 (BioGRID) [PMID 35007762]; ARRDC3 (BioGRID) [PMID 29416926]; ATP12A (BioGRID) [PMID 35007762]; ATP2A1 (BioGRID) [PMID 34079125]; ATP2B4 (BioGRID) [PMID 35007762]; AXL (IntAct/BioGRID) [PMID 35384245]; B3GALNT2 (BioGRID) [PMID 35007762]; B3GAT1 (BioGRID) [PMID 34079125]; B3GAT3 (BioGRID) [PMID 35007762]; BCAP31 (BioGRID) [PMID 34079125, 35007762]; BCL2L1 (IntAct/BioGRID) [PMID 21900206]; CALCOCO2 (BioGRID) [PMID 33545068]; CANX (IntAct/BioGRID) [PMID 29568061]; CAV1 (BioGRID) [PMID 34079125]; CCNF (BioGRID) [PMID 36114006]; CERS1 (BioGRID) [PMID 35007762]; CFTR (IntAct/BioGRID) [PMID 26618866, 36012204]; CHPF2 (BioGRID) [PMID 35007762]; CLCC1 (BioGRID) [PMID 35007762].
PLD3 interacts with CLEC4D (BioGRID) [PMID 34709727]; CLEC4E (BioGRID) [PMID 34709727]; CLGN (BioGRID) [PMID 35007762]; CLK3 (IntAct/BioGRID) [PMID 32707033]; CNIH3 (IntAct/BioGRID) [PMID 32296183]; CNPY3 (BioGRID) [PMID 35007762]; COPS5 (BioGRID) [PMID 31950832]; COX15 (BioGRID) [PMID 35007762]; CPT1A (BioGRID) [PMID 35007762]; CTSL (BioGRID) [PMID 34709727]; CTSS (BioGRID) [PMID 34709727]; CUL3 (BioGRID) [PMID 35563538]; CUL7 (BioGRID) [PMID 24711643]; CYB5D2 (BioGRID) [PMID 35007762]; CYSLTR2 (IntAct) [PMID 26617989]; DIPK2A (BioGRID) [PMID 35007762]; DNAAF5 (BioGRID) [PMID 35007762]; DNAJA3 (BioGRID) [PMID 33957083]; DNAJB11 (BioGRID) [PMID 33957083]; DNAJB5 (BioGRID) [PMID 33957083]; DNAJC1 (BioGRID) [PMID 33957083]; DNAJC10 (BioGRID) [PMID 33957083]; DNAJC25 (BioGRID) [PMID 33957083]; DNAJC3 (BioGRID) [PMID 33957083]; DNAJC5 (BioGRID) [PMID 33957083].
PLD3 interacts with DOLPP1 (BioGRID) [PMID 35007762]; DPP4 (BioGRID) [PMID 34709727]; EBAG9 (BioGRID) [PMID 34079125]; ECPAS (BioGRID) [PMID 35007762]; EDEM3 (BioGRID) [PMID 35007762]; EGFL7 (BioGRID) [PMID 35007762]; EGFR (BioGRID) [PMID 24797263]; EIF2S3 (BioGRID) [PMID 22863883]; EIF4A2 (BioGRID) [PMID 35007762]; EMC1 (BioGRID) [PMID 35007762]; ERBB2 (IntAct/BioGRID) [PMID 35384245]; ERLEC1 (BioGRID) [PMID 35007762]; ERP44 (BioGRID) [PMID 22863883]; ESR2 (BioGRID) [PMID 29509190]; ESYT1 (BioGRID) [PMID 35007762]; EVC2 (IntAct/BioGRID) [PMID 26638075]; EXT2 (BioGRID) [PMID 35007762]; EXTL3 (BioGRID) [PMID 35007762]; FADS1 (BioGRID) [PMID 35007762]; FAM20C (BioGRID) [PMID 32149426]; FBXO6 (BioGRID) [PMID 22268729, 32409323, 35007762]; FDFT1 (BioGRID) [PMID 35007762]; FLT4 (IntAct/BioGRID) [PMID 35384245]; FUBP1 (BioGRID) [PMID 22863883]; FZD8 (BioGRID) [PMID 35007762].
PLD3 interacts with GANAB (BioGRID) [PMID 35007762]; GCN1 (BioGRID) [PMID 35007762]; GJA1 (BioGRID) [PMID 34079125, 35007762]; GJD3 (BioGRID) [PMID 34079125]; GLB1L2 (BioGRID) [PMID 35007762]; GP1BB (BioGRID) [PMID 35007762]; GPD2 (BioGRID) [PMID 35007762]; GPR35 (IntAct/BioGRID) [PMID 28298427]; GPR89A (BioGRID) [PMID 35007762]; GPR89B (BioGRID) [PMID 35007762]; HACD3 (BioGRID) [PMID 35007762]; HGS (BioGRID) [PMID 19019082]; HNRNPH2 (BioGRID) [PMID 35007762]; HNRNPH3 (BioGRID) [PMID 26344197]; HNRNPL (BioGRID) [PMID 28611215]; HRAS (IntAct/BioGRID) [PMID 30194290]; HSD17B11 (BioGRID) [PMID 34079125]; HSD3B7 (BioGRID) [PMID 34079125]; HSP90AB4P (BioGRID) [PMID 35007762]; HSP90B1 (BioGRID) [PMID 35007762]; HSP90B2P (BioGRID) [PMID 35007762]; HSPA1A (BioGRID) [PMID 35007762]; HSPA1B (BioGRID) [PMID 35007762]; HSPA7 (BioGRID) [PMID 35007762]; IFITM1 (BioGRID) [PMID 34709727].
PLD3 interacts with IFITM3 (BioGRID) [PMID 34709727]; ITGAV (BioGRID) [PMID 35007762]; ITGB1 (BioGRID) [PMID 35007762]; ITM2C (BioGRID) [PMID 35007762]; KRAS (IntAct/BioGRID) [PMID 30194290]; LAMP1 (BioGRID) [PMID 34079125]; LBR (BioGRID) [PMID 35007762]; LEMD2 (BioGRID) [PMID 35007762]; LEMD3 (BioGRID) [PMID 35007762]; LMAN1 (BioGRID) [PMID 35007762]; LMBR1L (BioGRID) [PMID 31073040]; LMBRD2 (BioGRID) [PMID 35007762]; LMNA (BioGRID) [PMID 32344865]; LPGAT1 (BioGRID) [PMID 35007762]; LSMEM2 (BioGRID) [PMID 33961781]; LTN1 (IntAct/BioGRID) [PMID 26496610]; MAGT1 (BioGRID) [PMID 35007762]; MAN1B1 (BioGRID) [PMID 35007762]; MANEA (BioGRID) [PMID 35007762]; MAPT (IntAct) [PMID 35063084]; MFSD10 (BioGRID) [PMID 35007762]; MLYCD (BioGRID) [PMID 35831314]; MON2 (BioGRID) [PMID 35007762]; MPDU1 (BioGRID) [PMID 35007762]; MYC (BioGRID) [PMID 35013218].
PLD3 interacts with MYCN (BioGRID) [PMID 35013218]; NAXE (BioGRID) [PMID 35007762]; NBR1 (BioGRID) [PMID 33545068]; NCSTN (BioGRID) [PMID 35007762]; NEMP1 (BioGRID) [PMID 35007762]; NFKB1 (IntAct/BioGRID) [PMID 20195357]; NME3 (BioGRID) [PMID 35007762]; NOMO3 (BioGRID) [PMID 35007762]; NPM1 (BioGRID) [PMID 34079125]; NPTX1 (BioGRID) [PMID 35007762]; NRAS (IntAct/BioGRID) [PMID 30194290]; NTRK1 (BioGRID) [PMID 25921289]; NUDCD1 (BioGRID) [PMID 22863883]; OGT (BioGRID) [PMID 32994395]; OPRM1 (IntAct/BioGRID) [PMID 32296183]; OS9 (BioGRID) [PMID 35007762]; OTULINL (BioGRID) [PMID 31056421]; P2RY6 (IntAct/BioGRID) [PMID 30833792]; P4HB (BioGRID) [PMID 35007762]; PDIA3 (BioGRID) [PMID 35007762]; PDIA4 (BioGRID) [PMID 35007762]; PDIA6 (BioGRID) [PMID 35007762]; PDS5A (BioGRID) [PMID 35007762]; PGS1 (BioGRID) [PMID 35007762]; PHB1 (BioGRID) [PMID 35007762].
PLD3 interacts with PIGK (BioGRID) [PMID 35007762]; PLD1 (BioGRID) [PMID 35007762]; PLD2 (BioGRID) [PMID 35007762]; PLD4 (BioGRID) [PMID 35007762]; PLD6 (BioGRID) [PMID 35007762]; PNPLA6 (BioGRID) [PMID 35007762]; PNPLA7 (BioGRID) [PMID 35007762]; POMK (IntAct/BioGRID) [PMID 32707033]; PPP5C (BioGRID) [PMID 22863883]; PPT1 (BioGRID) [PMID 35007762]; PRKCSH (BioGRID) [PMID 35007762]; PRNP (BioGRID) [PMID 36543142]; PSME2 (BioGRID) [PMID 35007762]; PTK7 (BioGRID) [PMID 35007762]; QSOX2 (BioGRID) [PMID 35007762]; RAB34 (BioGRID) [PMID 35007762]; RAB5A (BioGRID) [PMID 34079125]; RAF1 (BioGRID) [PMID 36244648]; RARA (BioGRID) [PMID 34079125]; RHOQ (BioGRID) [PMID 31871319]; RHOU (BioGRID) [PMID 31871319]; RND1 (BioGRID) [PMID 31871319]; RPN1 (BioGRID) [PMID 34079125]; RPN2 (BioGRID) [PMID 34079125]; RSPRY1 (BioGRID) [PMID 35007762].
PLD3 interacts with RTN4 (BioGRID) [PMID 35007762]; RUFY1 (BioGRID) [PMID 36282215]; SCAMP2 (BioGRID) [PMID 35007762]; SCAMP3 (BioGRID) [PMID 35007762]; SEC61B (BioGRID) [PMID 34079125]; SEC62 (BioGRID) [PMID 34079125]; SEC63 (BioGRID) [PMID 33957083]; SELENON (BioGRID) [PMID 35007762]; SLC15A3 (IntAct/BioGRID) [PMID 30833792]; SLC1A3 (BioGRID) [PMID 35007762]; SLC33A1 (BioGRID) [PMID 35007762]; SLC38A7 (BioGRID) [PMID 35007762]; SLC3A2 (BioGRID) [PMID 35007762]; SLC7A5 (BioGRID) [PMID 35007762]; SLFN11 (BioGRID) [PMID 35007762]; SLITRK5 (BioGRID) [PMID 35007762]; SMCO4 (IntAct/BioGRID) [PMID 32296183]; SOX4 (BioGRID) [PMID 25969425]; SPNS1 (BioGRID) [PMID 35007762]; SPP1 (BioGRID) [PMID 22779921]; SRPRA (BioGRID) [PMID 35007762]; STIM1 (BioGRID) [PMID 35007762]; STK11 (IntAct/BioGRID) [PMID 25640309]; STX4 (BioGRID) [PMID 34079125]; SUN2 (BioGRID) [PMID 35007762].
PLD3 interacts with SURF4 (BioGRID) [PMID 35007762]; TCTN2 (IntAct/BioGRID) [PMID 26638075]; TELO2 (BioGRID) [PMID 35007762]; TGFBR1 (BioGRID) [PMID 35007762]; TGOLN2 (BioGRID) [PMID 35696571]; TK1 (IntAct/BioGRID) [PMID 21900206]; TM7SF2 (BioGRID) [PMID 35007762]; TM9SF1 (BioGRID) [PMID 35007762]; TM9SF2 (BioGRID) [PMID 35007762]; TM9SF3 (BioGRID) [PMID 35007762]; TMEM106B (BioGRID) [PMID 33545068]; TMEM17 (IntAct/BioGRID) [PMID 26638075]; TMEM192 (BioGRID) [PMID 33545068]; TMEM216 (IntAct/BioGRID) [PMID 26638075]; TMEM30A (BioGRID) [PMID 35007762]; TMPRSS11B (BioGRID) [PMID 34709727]; TMPRSS2 (BioGRID) [PMID 34709727]; TMPRSS4 (BioGRID) [PMID 34709727]; TMT1A (BioGRID) [PMID 34079125]; TMTC3 (BioGRID) [PMID 35007762]; TOLLIP (BioGRID) [PMID 33545068]; TRIM67 (BioGRID) [PMID 36215168]; TTC13 (BioGRID) [PMID 35007762]; TUBB2B (BioGRID) [PMID 35007762]; TUBB4B (BioGRID) [PMID 35007762].
PLD3 interacts with TYRO3 (IntAct/BioGRID) [PMID 35384245]; UBXN8 (BioGRID) [PMID 35007762]; UGGT1 (BioGRID) [PMID 35007762]; UNC93B1 (IntAct/BioGRID) [PMID 30833792]; VCP (BioGRID) [PMID 35007762]; WWP1 (BioGRID) [PMID 29635000]; YME1L1 (IntAct/BioGRID) [PMID 31617661]; ZDHHC13 (BioGRID) [PMID 35007762]; ZRANB1 (BioGRID) [PMID 35944360].